Organism: Homo sapiens
Source: Rat Genome Database Pathway Ontology annotations
Evidence codes: EXP inferred from experiment

Genes annotated directly: EXP from SMPDB (30):
- ADRA1A (adrenoceptor alpha 1A)
- ATP1A1 (ATPase Na+/K+ transporting subunit alpha 1)
- ATP1A2 (ATPase Na+/K+ transporting subunit alpha 2)
- ATP1A3 (ATPase Na+/K+ transporting subunit alpha 3)
- ATP1A4 (ATPase Na+/K+ transporting subunit alpha 4)
- ATP1B1 (ATPase Na+/K+ transporting subunit beta 1)
- ATP1B2 (ATPase Na+/K+ transporting subunit beta 2)
- ATP1B3 (ATPase Na+/K+ transporting subunit beta 3)
- ATP1B4 (ATPase Na+/K+ transporting family member beta 4)
- CACNA1A (calcium voltage-gated channel subunit alpha1 A)
- CACNA2D2 (calcium voltage-gated channel auxiliary subunit alpha2delta 2)
- CACNB1 (calcium voltage-gated channel auxiliary subunit beta 1)
- CHRNA4 (cholinergic receptor nicotinic alpha 4 subunit)
- CHRNB2 (cholinergic receptor nicotinic beta 2 subunit)
- DRD1 (dopamine receptor D1)
- FXYD2 (FXYD domain containing ion transport regulator 2)
- GRIN1 (glutamate ionotropic receptor NMDA type subunit 1)
- GRIN2A (glutamate ionotropic receptor NMDA type subunit 2A)
- GRIN3A (glutamate ionotropic receptor NMDA type subunit 3A)
- HTR1A (5-hydroxytryptamine receptor 1A)
- KCND2 (potassium voltage-gated channel subfamily D member 2)
- KCNIP2 (potassium voltage-gated channel interacting protein 2)
- OPRM1 (opioid receptor mu 1)
- PCSK2 (proprotein convertase subtilisin/kexin type 2)
- POMC (proopiomelanocortin)
- SCN10A (sodium voltage-gated channel alpha subunit 10)
- SCN1B (sodium voltage-gated channel beta subunit 1)
- SLC6A2 (solute carrier family 6 member 2)
- SLC6A3 (solute carrier family 6 member 3)
- SLC6A4 (solute carrier family 6 member 4)

Pathway: bupivacaine pharmacodynamics pathway
The pathway of bupivacaine-target interaction and of the biochemical or physiological responses to drug. It acts mainly as a voltage-gated sodium channel blocker. Genetic variations can cause differences in the response of the organism to the drug.
Identifier: PW:0002194
Parent terms: is a bupivacaine drug pathway
